protein localization to nucleoplasm (GO:1990173)
Homo sapiens, miEAA, GO Annotations indirect mature

microRNAs (99):
hsa-let-7b-5p, hsa-miR-1-3p, hsa-miR-103a-3p, hsa-miR-107, hsa-miR-1252-5p, hsa-miR-1258, hsa-miR-125b-2-3p, hsa-miR-1265, hsa-miR-128-3p, hsa-miR-1296-3p, hsa-miR-1305, hsa-miR-140-3p, hsa-miR-142-3p, hsa-miR-1468-3p, hsa-miR-1537-5p, hsa-miR-155-5p, hsa-miR-15a-5p, hsa-miR-15b-5p, hsa-miR-16-5p, hsa-miR-188-3p, hsa-miR-1915-3p, hsa-miR-195-5p, hsa-miR-196a-5p, hsa-miR-196b-5p, hsa-miR-19a-3p,
hsa-miR-19b-3p, hsa-miR-2054, hsa-miR-208a-5p, hsa-miR-208b-5p, hsa-miR-2355-5p, hsa-miR-28-5p, hsa-miR-3127-3p, hsa-miR-3139, hsa-miR-3152-3p, hsa-miR-3153, hsa-miR-3155a, hsa-miR-3155b, hsa-miR-3185, hsa-miR-3199, hsa-miR-3611, hsa-miR-3613-3p, hsa-miR-3614-5p, hsa-miR-3617-5p, hsa-miR-365a-5p, hsa-miR-365b-5p, hsa-miR-424-5p, hsa-miR-4255, hsa-miR-4279, hsa-miR-4424, hsa-miR-4457,
hsa-miR-4487, hsa-miR-4635, hsa-miR-4668-5p, hsa-miR-4694-5p, hsa-miR-4698, hsa-miR-4726-3p, hsa-miR-4727-3p, hsa-miR-4764-5p, hsa-miR-4777-3p, hsa-miR-4780, hsa-miR-484, hsa-miR-497-5p, hsa-miR-498-5p, hsa-miR-513b-5p, hsa-miR-548aa, hsa-miR-548ac, hsa-miR-548aj-5p, hsa-miR-548ap-3p, hsa-miR-548aw, hsa-miR-548bb-3p, hsa-miR-548d-3p, hsa-miR-548e-5p, hsa-miR-548f-5p, hsa-miR-548g-5p, hsa-miR-548h-3p,
hsa-miR-548t-3p, hsa-miR-548x-5p, hsa-miR-548z, hsa-miR-6126, hsa-miR-6134, hsa-miR-633, hsa-miR-641, hsa-miR-6500-3p, hsa-miR-665, hsa-miR-6733-5p, hsa-miR-6739-5p, hsa-miR-6756-3p, hsa-miR-6764-5p, hsa-miR-6778-3p, hsa-miR-6800-5p, hsa-miR-6802-5p, hsa-miR-6807-5p, hsa-miR-6838-5p, hsa-miR-6840-3p, hsa-miR-6864-5p, hsa-miR-708-5p, hsa-miR-7854-3p, hsa-miR-8052, hsa-miR-8066
